Good syndrome
Homo sapiens, Enrichr library Rare Diseases GeneRIF ARCHS4 Predictions

Set type: genes associated with a disease
Resource: https://www.ncbi.nlm.nih.gov/gene/about-generif

Genes (200):
A2M, ABCB4, ACADVL, ACO1, ACP2, ACSL1, ACSM5, ADH1A, ADH1B, ADH6, AFM, AGXT, ALB, ALDH2, ALDH4A1, AMBP, ANG, ANGPTL3, AOX1, APOA5, APOC1, APOC4-APOC2, APOH, ARG1, ARHGAP31,
ARHGEF10L, ARHGEF11, ASGR2, ATRN, BCL3, BHMT2, BOK, C1QC, C1R, C1RL, C1S, C2, C3, C3P1, C4A, C4B, C4BPA, C4B_2, C5, C6, C8A, C8B, C9, CD81, CDC42BPB,
CFB, CFH, CFHR2, CFHR3, CFHR4, CFHR5, CFI, CPB2, CTIF, CTSZ, CYP27A1, CYP2C8, CYP2C9, CYP2D6, CYP2E1, CYP4A11, DOCK4, DPYS, DRAM1, ECHDC2, ENG, EPAS1, EPHX1, F11, F2,
F7, F9, FAM20C, FCGRT, FGA, FGB, FGL1, FMO5, FNDC3B, FTCD, FURIN, G6PC1, GAA, GJB1, GNS, GRINA, GSN, H6PD, HGD, HGFAC, HNMT, HP, HPN, HPR, HPX,
HSD17B6, IL13RA1, INF2, ITIH1, ITIH3, ITIH4, KLF9, KNG1, LAMB2, LAMP1, LDHD, LILRB4, LRP1, MAOB, MAPKAPK2, MAT1A, MBL2, MGAT1, MLXIPL, MMP14, MST1, MTND4P20, NAGLU, NDST1, NECTIN2,
NFE2L1, NID1, NUCB1, OAF, ORM1, ORM2, PAH, PC, PFKFB3, PHLDB1, PLAUR, PLEKHM2, PLG, PLXNB2, PLXND1, POR, PROC, PRODH2, PXDC1, RP5-966M1.6, RRBP1, SAA4, SASH1, SDS, SEC16B,
SELENOP, SERPINA1, SERPINA3, SERPINC1, SERPIND1, SERPINF1, SERPINF2, SERPING1, SH3PXD2A, SIRPA, SLC12A4, SLC22A1, SLC25A47, SLC2A2, SLC38A10, SLC38A3, SLC39A14, SLCO1B1, SLCO2B1, SNX33, SOCS3, SOD2, SPHK1, SPSB1, SPTBN1,
SRC, TAOK2, TBC1D2B, TDO2, TF, TJP2, TMBIM1, TMEM127, TMEM176A, TMEM63B, TMT1A, TNIP1, TNS1, TNS2, TNS3, TOM1, TPCN1, TRIP10, TSPAN4, UGT2B10, UGT2B7, VTN, ZC3H12A, ZFYVE26, ZSWIM8
